Organism: Xenopus laevis
Source: Gene Ontology annotations
Aspect: molecular function
Evidence codes: IEA electronic annotation; ISS sequence or structural similarity

Genes annotated directly (3):
- mre11.L (MRE11 homolog, double strand break repair nuclease L homeolog): enables, IEA
- tatdn1.L (TatD DNase domain containing 1 L homeolog): enables, ISS
- trex2.S: enables, IEA

Further genes annotated to more specific terms (9):
- apex2.L (apurinic/apyrimidinic endodeoxyribonuclease 2 L homeolog)
- tatdn3.L (TatD DNase domain containing 3 L homeolog)
- apex1.L (APEX nuclease (multifunctional DNA repair enzyme) 1 L homeolog)
- rad9a.L (RAD9 checkpoint clamp component A L homeolog)
- rad9b.L (RAD9 checkpoint clamp component B L homeolog)
- exd2.L
- apex1.S (APEX nuclease (multifunctional DNA repair enzyme) 1 S homeolog)
- atrip.S (ATR interacting protein S homeolog)
- exd2.S

GO term: 3'-5'-DNA exonuclease activity
Catalysis of the sequential cleavage of mononucleotides from a free 3' terminus of a DNA molecule.
Identifier: GO:0008296
Synonyms: 3'-5' exodeoxyribonuclease activity; 3'-5'-exodeoxyribonuclease activity
Parent terms: is a 3'-5' exonuclease activity; is a DNA exonuclease activity, producing 5'-phosphomonoesters
Child terms with annotated genes: single-stranded DNA 3'-5' DNA exonuclease activity (3); double-stranded DNA 3'-5' DNA exonuclease activity (7)
